Disease: Parasitic Intestinal Diseases
Species: Homo sapiens
Database: Rat Genome Database disease ontology annotations
Description: Infections of the INTESTINES with PARASITES, commonly involving PARASITIC WORMS. Infections with roundworms (NEMATODE INFECTIONS) and tapeworms (CESTODE INFECTIONS) are also known as HELMINTHIASIS.
Identifier: DOID:9002892
Synonyms: Parasitic Intestinal Disease
Parent terms: is a parasitic infectious disease; is a intestinal disease
Child terms with annotated genes: cryptosporidiosis (2); Intestinal Helminthiasis (10); Amebic Dysentery (1)
Evidence codes: IEP expression pattern

Genes annotated directly (1):
- IL5 (interleukin 5): IEP PMID:15534922

Further genes annotated to more specific terms (12):
IFNG, IL18, IL25, IL33, IL33R, MAG, MBL2, MBP, MIR21, MOBP, NFKB1, NFKB2
